Organism: Caenorhabditis elegans
Source: WormEnrichr library GO Biological Process AutoRIF
Set type: genes linked to the term through PubMed papers that mention both

Genes (34):
- age-1 (Phosphatidylinositol 3-kinase age-1)
- akt-1 (Serine/threonine-protein kinase akt-1)
- akt-2 (Serine/threonine-protein kinase akt-2)
- arf-6 (ADP-ribosylation factor 6)
- ced-1 (Cell death abnormality protein 1)
- ced-2 (Cell death abnormality protein 2;SH3 domain-containing protein)
- ced-5 (Dedicator of cytokinesis protein 1)
- ctl-1 (Catalase-2)
- daf-1 (Cell surface receptor daf-1)
- daf-16 (Forkhead box protein O)
- daf-2 (Insulin-like receptor subunit beta;Protein kinase domain-containing protein;receptor protein-tyrosine kinase)
- ehbp-1 (EH domain-binding protein 1)
- epg-8 (MRG domain-containing protein)
- erm-1 (Moesin/ezrin/radixin homolog 1)
- F21D5.3 (Multicopper oxidase;Plastocyanin-like domain-containing protein)
- flcn-1 (Folliculin;Folliculin DENN domain-containing protein;UDENN FLCN/SMCR8-type domain-containing protein)
- fpn-1.1 (Solute carrier family 40 member)
- hif-1 (Hypoxia-inducible factor 1;PAS domain-containing protein)
- hsf-1 (Heat shock transcription factor hsf-1)
- hsp-16.2 (Heat shock protein hsp-16.2;SHSP domain-containing protein)
- lgg-1 (Protein lgg-1)
- lgg-2 (Protein lgg;Protein lgg-2)
- lst-4 (PX domain-containing protein;Sorting nexin lst-4)
- mtm-1 (Phosphatidylinositol-3,5-bisphosphate 3-phosphatase mtm-1)
- pdk-1 (3-phosphoinositide-dependent protein kinase 1)
- piga-1 (PIGA GPI anchor biosynthesis domain-containing protein)
- pigv-1 (GPI mannosyltransferase pigv-1)
- piki-1 (Phosphatidylinositol 3-kinase piki-1)
- rab-10 (Ras-related protein Rab-10)
- rab-35 (Ras-related protein Rab-35)
- rab-5 (small monomeric GTPase)
- rme-4 (UDENN domain-containing protein)
- sod-3 (Superoxide dismutase)
- tbc-10 (Rab-GAP TBC domain-containing protein)

Gene list: phosphatidylinositol biosynthetic process (GO:0006661)
